Organism: Homo sapiens
Source: TFLink, small- and large-scale evidence

Targets (10):
BRF2, MT-CYB, MT-ND6, NCOA7, SACM1L, SF1, TGFB1, TMEM102, TMEM91, WDR1

Transcription factor: RPA1 (replication protein A1)
